Organism: Homo sapiens
Source: Enrichr library DepMap CRISPR GeneDependency CellLines 2023
Set type: genes whose CRISPR knockout reduces the fitness of a cancer cell line
Resource: https://depmap.org/

Genes (478):
NDUFA5, LPO, SLC4A5, MAP3K11, SETX, GCSH, RBM15, ACSL3, ARMC5, HUS1, CAND1, IL18R1, RICTOR, DRG1, REM1, NOSIP, VMA21, DDN, UFL1, RTN4IP1, ITGAV, CEP152, CENPF, HELZ, TSEN34,
SOWAHC, F2, YPEL1, SLC25A37, NDUFA8, SACK1D, PAXIP1, PSMF1, PRORP, GABRA5, KRT33A, RIF1, RAPGEF2, ARHGAP29, ECHDC2, IQCC, RSPH9, RSAD1, GATAD2A, ZNF273, RGP1, CTNNB1, MBD3, CHP1, PSPC1,
TM9SF4, SNRPN, LST1, BRCA1, CYC1, GRSF1, RBM10, PARN, FANCI, MRPS31, DUXA, EXOC4, COX18, H2AC25, EFR3A, RBM27, CIRSR, RSRC2, RTTN, IER5L, ZNF593, TMEM167A, UBE4B, ADAT3, CTDSPL2,
LMTK2, NDUFB8, PABIR1, CDK6, MEAF6, UCK2, CERS2, C11orf91, MALSU1, NCOA6, RAB6A, RPE65, BRAP, SLC30A9, CXXC1, MRPL1, UQCRQ, LLPH, BARD1, ST7L, UGGT2, OSBPL9, XXYLT1, PTMS, SLFNL1,
PLXDC1, METTL15, KCNMB4, ZRANB2, P3H1, WDTC1, NDUFA2, SLIRP, NDUFS2, NAV1, MED19, NDUFS3, PDSS2, KLHL11, HSD17B7, AARS2, SLC35F3, PGRMC1, KMT2D, KNTC1, HK2, RNF168, BRCA2, PRRC2A, POLQ,
PTH2, GAB2, GLRX5, FANCM, MRPL40, STARD7, ASCC3, NDUFV2, COA7, COQ2, PARS2, MRPL16, FANCF, MRPL19, C17orf75, MPV17L2, WDR48, KAT7, OR4N2, PIGS, SCAND1, TDRD10, MT1HL1, ADGRE2, TSC22D2,
NDUFB11, PEX19, YAP1, MCCD1, NRAS, TNNT1, SQLE, NAF1, RNF181, MTRFR, HMBS, TMEM242, ASB6, RFX6, PKN2, XAGE3, H3-3B, CFDP1, PSTK, PPM1G, NIPBL, NDUFV1, FADD, CAPNS1, MALL,
UQCRB, ARFGEF1, PIK3CA, CTRB2, SLC39A10, LENG1, PGLS, ZNF428, PRAMEF18, HEXIM1, VPS4A, FAM219A, PPP4R3A, HSF1, SGCE, RAB11A, MICOS10, IRS2, ARHGAP11A, GATC, PARD6B, OSR2, KATNA1, FAM50A, NDUFAF6,
ITM2B, MIDEAS, RPUSD3, TEFM, ARF1, ANP32E, TXNL1, COX5B, UBE2S, NDUFB4, HELZ2, UBA5, ZFAND5, MAP3K1, RRP36, NDUFA10, RXRA, NDUFAF4, SPINT2, MTMR6, SCO1, SETDB1, UQCR10, DNAJC30, ZNF785,
EFNA2, IDH3A, MRM2, HMMR, NR2C2AP, NUAK1, RMND1, TNNC2, NDUFAF3, CPLANE2, NDUFB2, ICE2, SHE, RPL41, CD276, MRPS18B, ZNF106, CEP97, CTXN1, SUZ12, MANF, SSX5, DCST2, NR0B2, TAF5L,
GIGYF2, PHF12, TRIM45, CLDN6, FAAP100, NDE1, TRAPPC6A, AKTIP, NEDD9, CSH2, HES3, ZACN, TIMMDC1, KDSR, EPCAM, TXNDC9, COX10, NDUFB6, TUBB4B, DMAC1, H1-10, DAP, WASHC3, STAG2, GART,
ANKRD31, RPP25L, MUS81, COX11, RPUSD4, MRGPRX3, FDFT1, KIFBP, GFM1, UBA6, PRKCI, BAP1, PAGR1, HAPLN4, NR2C1, FANCL, CLPP, PSMD9, LMNB1, SETD2, KATNB1, PCBD2, CPEB4, PYURF, SP2,
SRSF9, OR4C46, OR10H2, USP32, PBRM1, MRPS17, MTRF1L, FOXRED1, REV1, TIPRL, NSMCE1, CSDE1, MRPS30, RELA, DPM3, ZDHHC11, TOR1AIP2, YWHAG, RHOG, LGALS9B, METTL1, KLF16, USE1, COG5, FUBP1,
PALB2, MIIP, MRPS9, ULBP3, HDAC7, COA5, PIM2, NDUFAF7, ZFC3H1, ZDHHC7, SCO2, COG2, KRTAP4-3, CNBP, UBL7, TCERG1, ACAD9, MPRIP, SETD1B, WAPL, MAST1, CEPT1, DPY30, MSX2, CEP350,
TIMM17A, NISCH, CNPY2, NGRN, DYRK1A, GMNN, POT1, PPM1D, HAPSTR1, MRPL48, SLC38A2, LCMT1, ZNF706, CARS2, KLF4, RARS2, H4C3, REST, PARL, DROSHA, MIPEP, SMIM3, ATN1, MRPS6, H1-2,
WARS2, PEX1, EIF3L, TECR, DPY19L3, PPIP5K1, CYP27B1, PPME1, NASP, PPM1N, TRIM9, TEAD3, TFAP2C, PPA2, ARV1, C1QBP, HDIP1, SMCHD1, GNG4, TIAM1, LIN7C, MRPL18, ZC3HC1, AMACR, PARD3,
MT2A, DDA1, ZFP36L2, ARID2, MRPL22, PTTG1, NT5C3A, GJA5, PTK2, MRPL9, ASCL4, TFAP2E, ITGB1, BRD2, DRAP1, MRPL58, SCARF1, RAB6B, FERMT2, HSP90AA1, MRPL44, RHBDF1, SPTSSA, RBM34, PNKP,
DIS3L, MRPL17, PFDN4, CENPX, CKS2, GOLGA6D, MTIF2, DUSP19, SETD5, EXOC8, KRAS, ATP5ME, COA6, MRPS27, ITPR3, KHDRBS1, RHOV, CCDC51, PNISR, PIGY, FMN1, KCNJ9, MTFMT, SLC25A26, POLR2M,
PPM1J, ZBTB24, HOXD13, TAF6L, MDM2, UBR5, RAB10, EXO1, GOT2, PPARG, NXT1, CASC3, HNRNPD, XRCC2, THRAP3, NFKBIE, EP300, NDUFC1, HNRNPA1, SLC16A6, TP53BP2, KDM5C, FASN, CTSF, CCDC12,
PPP2R2A, ELOF1, TRIP13

Gene set: HT-1197
